regulation of mitochondrial membrane permeability involved in programmed necrotic cell death (GO:1902445)
Mus musculus, miEAA, GO Annotations indirect mature

microRNAs (5):
- mmu-miR-23a-3p
- mmu-miR-27a-3p
- mmu-miR-30b-3p
- mmu-miR-34b-5p
- mmu-miR-467a-5p
